N-acetylmannosamine metabolic process
Escherichia coli K-12, Gene Ontology annotations

The chemical reactions and pathways involving N-acetylmannosamine, the acetylated derivative of mannosamine, 2-amino-2-deoxymannose.

Identifier: GO:0006051
Synonyms: N-acetylmannosamine metabolism
Parent terms: is a amino sugar metabolic process
Child terms with annotated genes: N-acetylmannosamine catabolic process (1)
Aspect: biological process
Evidence codes: IEA electronic annotation

Genes annotated directly (1):
- nanE (putative N-acetylmannosamine-6-phosphate 2-epimerase): involved in, IEA
